Gene set: uterine leiomyoma
Species: Homo sapiens
Database: Harmonizome dataset GWASdb SNP-Phenotype Associations
Description: A benign tumor derived from smooth muscle tissue, also known as a fibroid tumor. They rarely occur outside of the UTERUS and the GASTROINTESTINAL TRACT but can occur in the SKIN and SUBCUTANEOUS TISSUE, probably arising from the smooth muscle of small blood vessels in these tissues.. A benign smooth muscle neoplasm arising from the body of the uterus. It is characterized by the presence of spindle cells with cigar-shaped nuclei, interlacing fascicles, and a whorled pattern.|An uncommon benign neoplasm arising from the bone. It is characterized by the presence of spindle-shaped or stellate chondrocytes, a lobulated growth pattern, myxoid stroma formation, and sometimes multinucleated giant cells. It has been associated with chromosomal rearrangement of 6q13 and 6q25 bands. The most common clinical symptom is mild, localized pain. (Experimental Factor Ontology, EFO_0000731)
Link: http://jjwanglab.org/gwasdb/gwasdb2/gwasdb2/go_trait/HP:0000131
Set type: phenotype
Association: gene-phenotype associations by manual GWAS curation
Measurement: genetic association by data aggregation from genome-wide association and other genetic association studies

Genes (2):
- TNRC6B (trinucleotide repeat containing adaptor 6B)
- BET1L (Bet1 golgi vesicular membrane trafficking protein like)
